# Otx2 (orthodenticle homeobox 2)

Organism: Mus musculus
Source: DoRothEA
Confidence scale: A (highest, curated) to E (lowest, predicted from motifs or co-expression)

Confidence C, positive mode of regulation (23):
- Adamts18 (ADAM metallopeptidase with thrombospondin type 1 motif 18)
- Arhgap15 (Rho GTPase activating protein 15)
- Creb5 (cAMP responsive element binding protein 5)
- Dclk1 (doublecortin-like kinase 1)
- Dennd1a (DENN domain containing 1A)
- Diaph3 (diaphanous related formin 3)
- Enpp2 (ectonucleotide pyrophosphatase/phosphodiesterase 2)
- Exph5 (exophilin 5)
- Fryl (FRY like transcription coactivator)
- Itga1 (integrin alpha 1)
- Macf1 (microtubule-actin crosslinking factor 1)
- Mbnl2 (muscleblind like splicing factor 2)
- Mef2c (myocyte enhancer factor 2C)
- Myo1e (myosin IE)
- Nbea (neurobeachin)
- Pde1a (phosphodiesterase 1A, calmodulin-dependent)
- Rbp3 (retinol binding protein 3, interstitial)
- Syne1 (spectrin repeat containing, nuclear envelope 1)
- Tbc1d5 (TBC1 domain family, member 5)
- Tmco5a (transmembrane and coiled-coil domains 5A)
- Trpc4 (transient receptor potential cation channel, subfamily C, member 4)
- Tulp4 (TUB like protein 4)
- Xirp2 (xin actin-binding repeat containing 2)
